Set: PMC7881399 F6
Species: Homo sapiens
Database: Enrichr library PFOCR Pathways 2023
Study: PMC7881399
Set type: genes read from a pathway figure of a published paper
Resource: https://pfocr.wikipathways.org/

Genes (10):
- ADIPOQ (adiponectin, C1Q and collagen domain containing)
- ALB (albumin)
- CXCL8 (C-X-C motif chemokine ligand 8)
- EGFR (epidermal growth factor receptor)
- INS (insulin)
- INS2
- MUC5AC (mucin 5AC, oligomeric mucus/gel-forming)
- TNF (tumor necrosis factor)
- TP53 (tumor protein p53)
- VEGFA (vascular endothelial growth factor A)
